regulation of plasma membrane bounded cell projection organization
Canis lupus familiaris, Gene Ontology annotations

Any process that modulates the frequency, rate or extent of a process involved in the formation, arrangement of constituent parts, or disassembly of plasma membrane bounded cell projections.

Identifier: GO:0120035
Parent terms: is a regulation of cell projection organization
Regulates: regulates plasma membrane bounded cell projection organization
Child terms with annotated genes: regulation of neuron projection development (164); regulation of microvillus organization (10); regulation of plasma membrane bounded cell projection assembly (124); regulation of lamellipodium organization (26); regulation of dendritic spine maintenance (4)
Aspect: biological process
Evidence codes: IEA electronic annotation

Genes annotated directly: involved in, IEA (6):
AVIL, FAT3, NRP1, STK26, TREM2, VIL1

Further genes annotated to more specific terms (287):
FER, CAPZB, PLXNB2, MCIDAS, CEP135, CDK5R1, PALM, DDR1, AKIRIN1, RABEP2, MYLIP, KIF9, PLXND1, MAP3K13, EPS8L2, OCLN, MAP6, IFT20, PLA2G3, ZFP91, EPHA7, TNN, KNDC1, NEURL1, MARK2,
SEPTIN7, ABI3, ULK2, ANKRD27, FES, TNF, DYNC2LI1, EFNB3, LOC403934, CHODL, DCDC2, SARM1, EVI5L, CCP110, PRKCI, RAB11A, PLK5, CD44, LIMA1, CDC42, ARHGAP24, KREMEN1, CSF2, RAB10, ZNF365,
TAPT1, NTRK2, VIM, STMN2, ATG5, HCK, PLXNB1, ARHGAP33, CUX2, LRRC7, TRPM2, EPHB3, LZTS3, SYNE2, ALK, CAMK2G, LRRK2, SH3YL1, PLXNC1, SHANK3, SEMA3A, DDR2, BCL11A, APOE, EPS8L3,
PACSIN1, EPS8, ATOH7, A0A8I3PNN9, PRKCD, FUT9, ODAD3, FBXO7, NGEF, LPAR1, ACAP3, TMEM216, ULK1, PLXNA3, PODXL, KIF26A, MYO10, DOCK11, RAB5A, MYO3B, EPS8L1, CAMSAP2, RUFY3, ODF2, KCTD10,
CDC42EP3, FBXW8, SFRP1, TBC1D7, MPHOSPH9, SCARF1, ADGRB3, RTN4RL1, MARCHF7, HECW1, CDC42EP5, RAPGEF2, CDK5, CSMD3, FRMD7, BRSK1, PLXNB3, NTRK1, NTRK3, LRP4, GAK, LOC119866928, TOX, SYNE1, PTEN,
CBFA2T2, NDEL1, CAMK1D, MAPK15, TWF1, MYO3A, SAXO1, TWF2, A0A8I3P5T9, BMPR2, LRRC4C, PLEKHM1, RCC2, MNS1, ZFYVE27, CAV1, WDR44, PTK7, SEZ6, CCL21, NEDD4L, WNT5A, A0A8I3Q4R3, ISLR, PDPN,
SHOX2, TANC2, LZTS1, YAP1, NTNG2, ARAP1, RAP2A, CUL7, MAP2, WRAP73, TIAM2, CDC42EP4, EP300, CDHR2, GFI1, RYK, ANLN, IFT88, POU4F2, CAPRIN1, CROCC, ODF2L, CAPRIN2, DMTN, SDCCAG8,
PTPRS, PRNP, CAMK1, RAB29, DAB2IP, NCKIPSD, ACP4, PPFIA2, PSEN1, SPOCK1, MYCBP2, RIT2, ABITRAM, PLD1, NEDD4, IL5, RREB1, APBB1, PTK2B, SS18L1, INS, ZNF296, MSTN, DPYSL5, F2RL1,
CORO1C, SRCIN1, GSK3B, EZR, IFT140, CDC42EP1, LUZP1, NCKAP1, EPHA4, THY1, CEP97, RTN4RL2, SETX, EFHC2, RAB17, ISLR2, DSCAM, BAG5, RAPGEF1, GPM6A, COBL, ENTR1, GDI2, ABL2, KATNIP,
TBC1D30, PLS1, HRAS, ATG3, CCDC88A, CDKL5, MIEN1, BMP7, HECW2, DIP2B, NOVA2, SEMA3G, ARHGAP44, HAP1, WNT3A, TRIM32, TRPV2, CARMIL1, ARHGAP35, RETREG3, BDNF, ABHD17B, NLGN1, GNG2, TESK1,
SLIT2, VPS35, GSK3A, CDC42EP2, ATP8B1, SFRP2, SEMA7A, KIF21A, RAC3, KIAA0319, DBNL, TBR1, WNT1, EPHA2, RALA, GDI1, ZMYND10, RAB11FIP3, WASF2, CDHR5, DYNLT2B, OBSL1, DGKG, CDKL3, KCTD12,
PPP1R35, MT-III, RAB40B, CNTROB, SEMA4D, DEF8, RTN4, STK24, DRAXIN, RAC2, NDNF, KCTD17
